Organism: Homo sapiens
Source: Harmonizome dataset DISEASES Text-mining Gene-Disease Association Evidence Scores
Set type: disease
Association: gene-disease associations from automated text-mining of biomedical literature
Measurement: association by text-mining

Genes (80):
- CLEC2A (C-type lectin domain family 2 member A)
- PIP (prolactin induced protein)
- DAND5 (DAN domain BMP antagonist family member 5)
- KRT7 (keratin 7)
- KRT20 (keratin 20)
- KRT15 (keratin 15)
- ERBB2 (erb-b2 receptor tyrosine kinase 2)
- ACSM1 (acyl-CoA synthetase medium chain family member 1)
- PGR (progesterone receptor)
- KRT5 (keratin 5)
- TP53 (tumor protein p53)
- ESR1 (estrogen receptor 1)
- AR (androgen receptor)
- HPGD (15-hydroxyprostaglandin dehydrogenase)
- KRT8 (keratin 8)
- MLPH (melanophilin)
- HMGCS2 (3-hydroxy-3-methylglutaryl-CoA synthase 2)
- PTHLH (parathyroid hormone like hormone)
- EGFR (epidermal growth factor receptor)
- S100A7 (S100 calcium binding protein A7)
- FOXO4 (forkhead box O4)
- SYP (synaptophysin)
- PHLDA1 (pleckstrin homology like domain family A member 1)
- PLIN2 (perilipin 2)
- FUT4 (fucosyltransferase 4)
- KRT14 (keratin 14)
- FABP7 (fatty acid binding protein 7)
- PYGB (glycogen phosphorylase B)
- PYGL (glycogen phosphorylase L)
- PYGM (glycogen phosphorylase, muscle associated)
- DCD (dermcidin)
- PCNA (proliferating cell nuclear antigen)
- CD34 (CD34 molecule)
- KITLG (KIT ligand)
- CDH1 (cadherin 1)
- PTGER4 (prostaglandin E receptor 4)
- PDPN (podoplanin)
- ENO2 (enolase 2)
- PTH1R (parathyroid hormone 1 receptor)
- S100A9 (S100 calcium binding protein A9)
- AKR1C3 (aldo-keto reductase family 1 member C3)
- CD86 (CD86 molecule)
- PRLR (prolactin receptor)
- NES (nestin)
- LALBA (lactalbumin alpha)
- PIK3CA (phosphatidylinositol-4,5-bisphosphate 3-kinase catalytic subunit alpha)
- S100P (S100 calcium binding protein P)
- MUC5B (mucin 5B, oligomeric mucus/gel-forming)
- CEACAM1 (CEA cell adhesion molecule 1)
- ESR2 (estrogen receptor 2)
- PAX7 (paired box 7)
- GNA15 (G protein subunit alpha 15)
- GATA3 (GATA binding protein 3)
- SMARCB1 (SWI/SNF related BAF chromatin remodeling complex subunit B1)
- WDFY2 (WD repeat and FYVE domain containing 2)
- AGO2 (argonaute RISC catalytic component 2)
- HLA-G (major histocompatibility complex, class I, G)
- ETV3 (ETS variant transcription factor 3)
- IVL (involucrin)
- VIM (vimentin)
- NGFR (nerve growth factor receptor)
- MUC1 (mucin 1, cell surface associated)
- CD99 (CD99 molecule (Xg blood group))
- GLI1 (GLI family zinc finger 1)
- CDX2 (caudal type homeobox 2)
- EWSR1 (EWS RNA binding protein 1)
- PDLIM7 (PDZ and LIM domain 7)
- KRT19 (keratin 19)
- NKX2-1 (NK2 homeobox 1)
- PTH (parathyroid hormone)
- MIB1 (MIB E3 ubiquitin protein ligase 1)
- GNA11 (G protein subunit alpha 11)
- LGALS1 (galectin 1)
- TBX1 (T-box transcription factor 1)
- SMUG1 (single-strand-selective monofunctional uracil-DNA glycosylase 1)
- CALM3 (calmodulin 3)
- CALM2 (calmodulin 2)
- CALM1 (calmodulin 1)
- PROM1 (prominin 1)
- B3GAT1 (beta-1,3-glucuronyltransferase 1)

Gene set: sweat gland cancer
